pyruvate decarboxylation to acetyl-CoA
Dictyostelium discoideum, Gene Ontology annotations

The chemical reactions and pathways resulting in the formation of acetyl-CoA from pyruvate.  In most organisms, this pathway links glycolysis to the TCA cycle, by a series of three reactions carried out by a multisubunit complex called the 'pyruvate dehydrogenase complex', even though pyruvate dehydrogenase activity describes only one of those reactions. The combination of the three reactions can be summarized as: pyruvate + coenzyme A + NAD+ -> acetyl-CoA + CO2 + NADH.

Identifier: GO:0006086
Synonyms: acetyl-CoA anabolism from pyruvate; acetyl-CoA biosynthetic process from pyruvate; acetyl-CoA formation from pyruvate; acetyl-CoA synthesis from pyruvate; oxidative decarboxylation of pyruvate; pyruvate dehydrogenase pathway
Parent terms: is a acetyl-CoA biosynthetic process; is a pyruvate metabolic process; part of aerobic respiration
Aspect: biological process
Evidence codes: IBA biological aspect of ancestor; IEA electronic annotation; ISS sequence or structural similarity

Genes annotated directly (4):
- pdhC (dihydrolipoamide acetyltransferase): involved in, IEA; IBA
- pdhA (pyruvate dehydrogenase E1 alpha subunit): acts upstream of or within, ISS | involved in, IEA; IBA
- pdhX (E3-binding protein): acts upstream of or within, ISS | involved in, IEA
- pdhB (pyruvate dehydrogenase E1 beta subunit): acts upstream of or within, ISS | involved in, IEA; IBA
